microRNA set: COPII-coated vesicle cargo loading (GO:0090110)
Species: Mus musculus
Database: miEAA, GO Annotations indirect mature

microRNAs (11):
- mmu-miR-3060-3p
- mmu-miR-743b-3p
- mmu-miR-743a-3p
- mmu-miR-181a-5p
- mmu-miR-340-5p
- mmu-miR-149-5p
- mmu-miR-362-5p
- mmu-miR-9-5p
- mmu-miR-15a-5p
- mmu-miR-124-3p
- mmu-miR-425-5p
